mismatch repair complex (GO:0032300)
Homo sapiens, miEAA, GO Annotations indirect mature

microRNAs (4):
- hsa-miR-615-3p
- hsa-miR-151a-3p
- hsa-miR-484
- hsa-miR-296-3p
